CTD Gene-Disease Associations
Organism: Homo sapiens
Source: Harmonizome
Disease-gene interactions from manually curated literature

## Mental Retardation, X-Linked 1
Genes: IQSEC2

## Deafness, Autosomal Dominant 59
Genes: DFNA59

## Ileal Diseases
Genes: MPO, CEBPA, CCL2

## Epilepsy, Myoclonic, Benign Adult Familial, Type 1
Genes: SAMD12

## Dysautonomia, Familial
Genes: ELP1

## Combined Cellular And Humoral Immune Defects With Granulomas
Genes: RAG2, RAG1

## Acromegaloid features, overgrowth, cleft palate, and hernia
Genes: AOCH

## FRONTONASAL DYSPLASIA 1
Genes: SIX2, ALX3

## Anti-plasmin deficiency, congenital
Genes: SERPINF2

## NEUROPATHY, HEREDITARY SENSORY AND AUTONOMIC, TYPE IA
Genes: SPTLC1

## Malignant hyperthermia susceptibility type 1
Genes: RYR1

## Cochlear Diseases
Genes: PCDH15, MPV17

## Epiphyseal dysplasia, multiple, 2
Genes: COL9A2

## Woodhouse Sakati syndrome
Woodhouse-Sakati syndrome is a multisystemic disorder characterized by hypogonadism, alopecia, diabetes mellitus, intellectual deficit and extrapyramidal signs with choreoathetoid movements and dystonia. (Orphanet Rare Disease Ontology, Orphanet_3464)
Genes: DCAF17

## SHORT-RIB THORACIC DYSPLASIA 3 WITH OR WITHOUT POLYDACTYLY
Genes: DYNC2H1

## Retinal Cone Dystrophy 3B
Genes: KCNV2

## Myopia 11
Genes: MYP11

## Mental Retardation, X-Linked, With Panhypopituitarism
Genes: SOX3

## Congenital bilateral aplasia of vas deferens
Genes: CFTR

## MITOCHONDRIAL DNA DEPLETION SYNDROME 9 (ENCEPHALOMYOPATHIC TYPE WITH METHYLMALONIC ACIDURIA)
Genes: SUCLG1

## Deafness, Autosomal Recessive 63
Genes: LRTOMT

## Gliosis, Familial Progressive Subcortical
Genes: CSF1R

## Congenital disorder of glycosylation type 1F
Genes: MPDU1

## Insulin-Like Growth Factor I, Resistance To
Genes: IGF1R

## Ceroid Lipofuscinosis, Neuronal, 2
Genes: TPP1

## Hypertelorism with esophageal abnormality and hypospadias
Genes: OGS2

## Premature Ovarian Failure 2b
Genes: POF1B

## Renal Failure, Progressive, with Hypertension
Genes: RFH1

## HYPERCHLORHIDROSIS, ISOLATED
Genes: CA12

## Factor V Deficiency
OMIM mapping confirmed by DO. [SN]. (Human Disease Ontology, DOID_2216)
Genes: F5

